# vulval location (GO:0034608)

Organism: Caenorhabditis elegans
Source: WormEnrichr library Coexpression Predicted GO Biological Process 2018
Set type: genes predicted for the term from their co-expression with genes already linked to it

Genes (49):
aat-5, aex-6, ags-3, arch-1, C01C4.3, C17H11.6, cal-2, cal-4, cat-1, cdka-1, ckk-1, clip-1, cwp-5, dct-1, epg-9, exc-9, F54F7.10, flp-16, flp-18, flp-21, fos-1, glc-4, gnrr-2, goa-1, gpb-2,
his-71, hlh-30, hrpa-2, ins-1, klu-1, lgg-2, M03C11.1, pde-3, ptl-1, rab-3, ras-1, sek-1, sem-4, snb-1, snt-1, snt-3, srh-297, sta-1, sup-12, unc-103, unc-108, unc-43, unc-64, unc-9
